Gene set: aplasia/hypoplasia of the maxilla
Species: Homo sapiens
Database: Harmonizome dataset HPO Gene-Disease Associations
Description: Absence or underdevelopment of the Maxilla. (Human Phenotype Ontology, HP_0009117)
Link: http://compbio.charite.de/hpoweb/showterm?id=HP:0009117
Set type: phenotype
Association: gene-phenotype associations by mapping disease genes to disease phenotypes
Measurement: association by data aggregation

Genes (47):
- ADAMTS10 (ADAM metallopeptidase with thrombospondin type 1 motif 10)
- ALX3 (ALX homeobox 3)
- CDC6 (cell division cycle 6)
- CDKL5 (cyclin dependent kinase like 5)
- CDT1 (chromatin licensing and DNA replication factor 1)
- CREBBP (CREB binding lysine acetyltransferase)
- DCHS1 (dachsous cadherin-related 1)
- EDA (ectodysplasin A)
- FAT4 (FAT atypical cadherin 4)
- FBN1 (fibrillin 1)
- FGD1 (FYVE, RhoGEF and PH domain containing 1)
- FGFR1 (fibroblast growth factor receptor 1)
- FGFR2 (fibroblast growth factor receptor 2)
- FLNB (filamin B)
- GLI2 (GLI family zinc finger 2)
- IL11RA (interleukin 11 receptor subunit alpha)
- KCNJ2 (potassium inwardly rectifying channel subfamily J member 2)
- KDM5C (lysine demethylase 5C)
- KIFBP (kinesin family binding protein)
- LBR (lamin B receptor)
- MAFB (MAF bZIP transcription factor B)
- MECP2 (methyl-CpG binding protein 2)
- MED12 (mediator complex subunit 12)
- MMP2 (matrix metallopeptidase 2)
- ORC1 (origin recognition complex subunit 1)
- ORC6 (origin recognition complex subunit 6)
- PAX3 (paired box 3)
- PITX2 (paired like homeodomain 2)
- PRKAR1A (protein kinase cAMP-dependent type I regulatory subunit alpha)
- PTCH1 (patched 1)
- PTEN (phosphatase and tensin homolog)
- RAB23 (RAB23, member RAS oncogene family)
- RAB3GAP2 (RAB3 GTPase activating non-catalytic protein subunit 2)
- RIPK4 (receptor interacting serine/threonine kinase 4)
- RUNX2 (RUNX family transcription factor 2)
- SCARF2 (scavenger receptor class F member 2)
- SKI (SKI proto-oncogene)
- SLC12A6 (solute carrier family 12 member 6)
- SMAD4 (SMAD family member 4)
- STAMBP (STAM binding protein)
- TMCO1 (transmembrane and coiled-coil domains 1)
- TP63 (tumor protein p63)
- TWIST1 (twist family bHLH transcription factor 1)
- UBE3A (ubiquitin protein ligase E3A)
- UPF3B (UPF3B regulator of nonsense mediated mRNA decay)
- VPS13B (vacuolar protein sorting 13 homolog B)
- ZBTB20 (zinc finger and BTB domain containing 20)
